oocyte/zygote/embryo maturation arrest 18
Rattus norvegicus, Rat Genome Database disease ontology annotations

An oocyte/zygote/embryo maturation arrest that is characterized by female infertility due to early embryonic arrest. Most oocytes can be fertilized and begin cleavage, but very few viable embryos are obtained and most fail to establish pregnancy and that has material basis in homozygous or compound heterozygous mutation in the NLRP2 gene on chromosome 19q13.42.

Identifier: DOID:0061320
Synonyms: NLRP2-related condition; OZEMA18
Parent terms: is a autosomal recessive disease; is a oocyte/zygote/embryo maturation arrest; is a Female Infertility
Evidence codes: ISO sequence orthology

Genes annotated directly (1):
- Nlrp2 (NLR family pyrin domain containing 2): ISO from OMIM; ISO from ClinVar PMID:25741868
